PKHD1L1 (Homo sapiens): relations recorded in curated interaction databases

PKHD1L1 interacts with CSNK2A1 (DIP) [PMID 20543829]; CSNK2B (DIP) [PMID 20543829]; DCAF7 (DIP) [PMID 20543829]; HSPA1A (DIP) [PMID 20543829]; HSPA1B (DIP) [PMID 20543829]; HSPA5 (DIP) [PMID 20543829]; IGF2BP1 (DIP) [PMID 20543829]; MOV10 (DIP) [PMID 20543829]; PCGF2 (DIP) [PMID 20543829]; PCGF6 (DIP) [PMID 20543829]; PHC2 (DIP) [PMID 20543829]; POLR2A (IntAct/BioGRID) [PMID 24981860]; RING1 (DIP) [PMID 20543829]; RNF2 (DIP) [PMID 20543829]; TRIM23 (BioGRID) [PMID 35844135].